Organism: Xenopus laevis
Source: Alliance of Genome Resources disease annotations
Evidence codes: IEA electronic annotation

Associated genes (2):
- vrk1.L (VRK serine/threonine kinase 1 L homeolog): implicated via orthology, IEA based on VRK1 (Hsa)
- vrk1.S (VRK serine/threonine kinase 1 S homeolog): implicated via orthology, IEA based on VRK1 (Hsa)

Disease: pontocerebellar hypoplasia type 1A
A pontocerebellar hypoplasia that is characterized by central and peripheral motor dysfunction, hypotonia, spasticity and failure to thrive, has material basis in homozygous or compound heterozygous mutation in the VRK1 gene.
Identifier: DOID:0060265
Synonyms: PCH1A; pontocerebellar hypoplasia with anterior horn cell disease; pontocerebellar hypoplasia with infantile spinal muscular atrophy
Parent terms: is a autosomal recessive disease; is a pontocerebellar hypoplasia type 1
